Organism: Bos taurus
Source: Gene Ontology annotations
Aspect: biological process
Evidence codes: IBA biological aspect of ancestor; IEA electronic annotation; ISS sequence or structural similarity

Genes annotated directly (4):
- ADA: involved in, IEA; ISS; IBA
- ADA2: involved in, IEA; IBA
- MAPDA (N6-Methyl-AMP deaminase): involved in, IBA
- URAD (ureidoimidazoline (2-oxo-4-hydroxy-4-carboxy-5-) decarboxylase): involved in, IEA

GO term: adenosine catabolic process
The chemical reactions and pathways resulting in the breakdown of adenosine, adenine riboside, a ribonucleoside found widely distributed in cells of every type as the free nucleoside and in combination in nucleic acids and various nucleoside coenzymes.
Identifier: GO:0006154
Synonyms: adenosine breakdown; adenosine catabolism; adenosine degradation
Parent terms: is a adenosine metabolic process; is a purine ribonucleoside catabolic process
